positive regulation of neurotransmitter secretion (GO:0001956)
Rattus norvegicus, miEAA, GO Annotations indirect mature

microRNAs (6):
- rno-miR-29c-3p
- rno-miR-29b-3p
- rno-miR-29a-3p
- rno-miR-298-5p
- rno-miR-497-5p
- rno-miR-24-3p
